# asphyxiating thoracic dystrophy 5

Organism: Xenopus tropicalis
Source: Alliance of Genome Resources disease annotations
Evidence codes: IEA electronic annotation

An asphyxiating thoracic dystrophy that has material basis in homozygous mutation in the WDR19 gene on chromosome 4p14.

Associated genes (1):
- wdr19 (WD repeat domain 19): implicated via orthology, IEA based on WDR19 (Hsa)

Identifier: DOID:0110089
Synonyms: ATD5; short-rib thoracic dysplasia 5 with or without polydactyly; SRTD5
Parent terms: is a asphyxiating thoracic dystrophy; is a autosomal recessive disease; is a respiratory failure
